Curated Gene Ontology annotations of one organism
Evidence codes: ISS sequence or structural similarity

mitochondrial inner membrane (cellular component, GO:0005743)
- MT-CYB (Cytochrome b): located in, ISS

Organism: Apodemus uralensis
